# SCD5

Organism: Homo sapiens
Source: miEAA, miRTarBase mature

microRNAs (55):
- hsa-miR-1247-3p
- hsa-miR-1273h-5p
- hsa-miR-129-1-3p
- hsa-miR-129-2-3p
- hsa-miR-1301-5p
- hsa-miR-140-3p
- hsa-miR-141-3p
- hsa-miR-149-3p
- hsa-miR-200a-3p
- hsa-miR-24-3p
- hsa-miR-25-5p
- hsa-miR-30b-3p
- hsa-miR-30c-1-3p
- hsa-miR-30c-2-3p
- hsa-miR-30c-5p
- hsa-miR-3122
- hsa-miR-3160-3p
- hsa-miR-324-5p
- hsa-miR-3689a-3p
- hsa-miR-3689b-3p
- hsa-miR-3689c
- hsa-miR-3913-5p
- hsa-miR-4267
- hsa-miR-4284
- hsa-miR-4327
- hsa-miR-4466
- hsa-miR-4487
- hsa-miR-450a-1-3p
- hsa-miR-455-3p
- hsa-miR-4637
- hsa-miR-4722-5p
- hsa-miR-4728-5p
- hsa-miR-4746-3p
- hsa-miR-4768-3p
- hsa-miR-511-5p
- hsa-miR-558
- hsa-miR-5691
- hsa-miR-6499-3p
- hsa-miR-6502-5p
- hsa-miR-6513-5p
- hsa-miR-6516-5p
- hsa-miR-675-5p
- hsa-miR-6779-5p
- hsa-miR-6780a-5p
- hsa-miR-6785-5p
- hsa-miR-6788-5p
- hsa-miR-6799-5p
- hsa-miR-6805-3p
- hsa-miR-6883-5p
- hsa-miR-6885-3p
- hsa-miR-7106-5p
- hsa-miR-7977
- hsa-miR-887-5p
- hsa-miR-9-5p
- hsa-miR-92a-3p
